GO term: flavin prenyltransferase activity
Species: Saccharomyces cerevisiae S288C
Database: Gene Ontology annotations
Description: Catalysis of the reaction: dimethylallyl phosphate + FMNH2 = phosphate + prenyl-FMNH2.
Identifier: GO:0106141
Parent terms: is a prenyltransferase activity
Aspect: molecular function
Evidence codes: IEA electronic annotation

Genes annotated directly (1):
- PAD1 (phenylacrylic acid decarboxylase PAD1): enables, IEA
